# GO0030426 growth cone

Organism: Rattus norvegicus
Source: miEAA, miRWalk GO mature

microRNAs (3):
- rno-miR-146a-5p
- rno-miR-181a-5p
- rno-miR-128-3p
